# peptidyl-dipeptidase activity

Organism: Danio rerio
Source: Gene Ontology annotations
Aspect: molecular function
Evidence codes: IBA biological aspect of ancestor; IEA electronic annotation

Catalysis of the release of C-terminal dipeptides from a polypeptide chain.

Genes annotated directly (2):
- ace (angiotensin I converting enzyme (peptidyl-dipeptidase A) 1): enables, IEA; IBA
- ace2 (angiotensin converting enzyme 2): enables, IEA

Identifier: GO:0008241
Parent terms: is a exopeptidase activity
